microRNA set: Acta2
Species: Mus musculus
Database: miEAA, miRTarBase mature

microRNAs (1):
- mmu-miR-29b-1-5p
